Curated Gene Ontology annotations of one organism
Evidence codes: ISS sequence or structural similarity

nucleosome (cellular component, GO:0000786)
- His4 (Histone H4): part of, ISS

DNA binding (molecular function, GO:0003677)
- His4: enables, ISS

nucleosome assembly (biological process, GO:0006334)
- His4: involved in, ISS

Organism: Acrolepiopsis assectella
